RFC5 (Homo sapiens): relations recorded in curated interaction databases

RFC5 interacts with AKAP9 (IntAct/BioGRID) [PMID 30021884]; AKR7L (BioGRID) [PMID 33961781]; ALPI (BioGRID) [PMID 33961781]; ANLN (BioGRID) [PMID 31586073]; ARID5A (IntAct/BioGRID) [PMID 32296183]; ATAD5 (IntAct/BioGRID) [PMID 24981860, 28514442, 31160570, 33961781]; ATG16L1 (BioGRID) [PMID 30196744]; B2M (IntAct) [PMID 28169297]; BIRC2 (IntAct/BioGRID) [PMID 32296183]; BIRC3 (BioGRID) [PMID 30948266]; BLZF1 (IntAct) [PMID 32296183]; BRD2 (BioGRID) [PMID 31753913]; BRD3 (BioGRID) [PMID 30554943]; BRD4 (IntAct/BioGRID) [PMID 12192049, 24981860, 30554943, 32416067]; BTF3 (BioGRID) [PMID 33644029]; C9orf78 (BioGRID) [PMID 35241646]; CAND1 (IntAct/BioGRID) [PMID 21145461]; CAPN12 (IntAct/BioGRID) [PMID 30021884]; CCDC8 (BioGRID) [PMID 24711643]; CCNC (IntAct/BioGRID) [PMID 32296183]; CCND1 (BioGRID) [PMID 21654808]; CCNF (BioGRID) [PMID 36114006]; CCT7 (HPRD) [PMID 12192049]; CD40 (IntAct/BioGRID) [PMID 17353931]; CDC5L (IntAct/BioGRID) [PMID 20467437].
RFC5 interacts with CENPA (BioGRID) [PMID 34079125]; CENPJ (IntAct/BioGRID) [PMID 26638075]; CFTR (IntAct/BioGRID) [PMID 26618866, 36012204]; CHTF18 (IntAct/BioGRID/HPRD) [PMID 12930902, 28514442, 33961781]; CHTF8 (IntAct/BioGRID/HPRD) [PMID 12930902, 28514442, 33961781]; CIC (BioGRID) [PMID 29844126]; CIMIP2B (IntAct/BioGRID) [PMID 32296183]; CIT (BioGRID) [PMID 31586073]; COIL (BioGRID) [PMID 34079125]; COP1 (BioGRID) [PMID 37689310]; COPS6 (IntAct/BioGRID/HPRD) [PMID 16169070]; CTDP1 (IntAct/BioGRID) [PMID 31240132]; CUL3 (IntAct/BioGRID) [PMID 21145461, 35563538]; CYLD (BioGRID) [PMID 31067453]; DAPK1 (IntAct/BioGRID) [PMID 29513927]; DDIT4L (IntAct/BioGRID) [PMID 32296183]; DDRGK1 (BioGRID) [PMID 32807901]; DERPC (HPRD) [PMID 12930902]; DNAI2 (BioGRID) [PMID 33961781]; DOT1L (BioGRID) [PMID 35850772]; DRG1 (BioGRID) [PMID 35271311]; DSCC1 (IntAct/BioGRID/HPRD) [PMID 12930902, 26186194, 28514442, 33961781]; ECT2 (BioGRID) [PMID 22990118, 31586073]; EED (BioGRID) [PMID 24457600]; EEF1A1 (IntAct/BioGRID/HPRD) [PMID 16169070].
RFC5 interacts with EFTUD2 (BioGRID) [PMID 28515276]; EGFR (BioGRID) [PMID 24797263]; EGLN3 (BioGRID) [PMID 26972000]; EML2 (IntAct/BioGRID) [PMID 32296183]; ESR1 (IntAct/BioGRID) [PMID 31527615]; ESR2 (BioGRID) [PMID 29509190]; EXOSC8 (IntAct/BioGRID) [PMID 32296183]; FANCD2 (BioGRID) [PMID 31180492]; FBXO6 (BioGRID) [PMID 22268729]; FOXA1 (BioGRID) [PMID 30572598]; FZR1 (BioGRID) [PMID 33306668]; GABARAP (IntAct) [PMID 20562859]; GRWD1 (BioGRID) [PMID 29991511]; GTF2B (BioGRID) [PMID 26344197]; H2AC4 (BioGRID) [PMID 27248496]; H2AC8 (BioGRID) [PMID 27248496]; H2AZ1 (BioGRID) [PMID 35271311]; H2BC21 (BioGRID) [PMID 35271311]; H2BC3 (BioGRID) [PMID 27248496]; H3-3A (BioGRID) [PMID 36089195]; H3-3B (BioGRID) [PMID 36089195]; H3C1 (IntAct/BioGRID) [PMID 29568061, 36089195]; H3C10 (IntAct/BioGRID) [PMID 29568061, 36089195]; H3C11 (IntAct/BioGRID) [PMID 29568061, 36089195]; H3C12 (IntAct/BioGRID) [PMID 29568061, 36089195].
RFC5 interacts with H3C2 (IntAct/BioGRID) [PMID 29568061, 36089195]; H3C3 (IntAct/BioGRID) [PMID 29568061, 36089195]; H3C4 (IntAct/BioGRID) [PMID 29568061, 36089195]; H3C6 (IntAct/BioGRID) [PMID 29568061, 36089195]; H3C7 (IntAct/BioGRID) [PMID 29568061, 36089195]; H3C8 (IntAct/BioGRID) [PMID 29568061, 36089195]; H4C1 (BioGRID) [PMID 27248496, 30804502]; H4C11 (BioGRID) [PMID 27248496, 30804502]; H4C12 (BioGRID) [PMID 27248496, 30804502]; H4C13 (BioGRID) [PMID 27248496, 30804502]; H4C14 (BioGRID) [PMID 27248496, 30804502]; H4C15 (BioGRID) [PMID 27248496, 30804502]; H4C16 (BioGRID) [PMID 27248496, 30804502]; H4C2 (BioGRID) [PMID 27248496, 30804502]; H4C3 (BioGRID) [PMID 27248496, 30804502]; H4C4 (BioGRID) [PMID 27248496, 30804502]; H4C5 (BioGRID) [PMID 27248496, 30804502]; H4C6 (BioGRID) [PMID 27248496, 30804502]; H4C8 (BioGRID) [PMID 27248496, 30804502]; H4C9 (BioGRID) [PMID 27248496, 30804502]; HADHB (BioGRID) [PMID 31536960]; HAX1 (BioGRID) [PMID 32877691]; HDGF (IntAct/BioGRID) [PMID 21907836]; HEXIM1 (BioGRID) [PMID 29845934]; HIF1A (BioGRID) [PMID 27320910].
RFC5 interacts with HLTF (BioGRID) [PMID 24981860]; HMGA1 (BioGRID) [PMID 35271311]; HNF4A (BIND) [PMID 14988562]; HNRNPU (IntAct/BioGRID) [PMID 26496610]; HSCB (IntAct/BioGRID) [PMID 28380382]; HSPA1A (BioGRID) [PMID 32687490]; HSPA1B (BioGRID) [PMID 32687490]; HSPA7 (BioGRID) [PMID 32687490]; HUS1 (BioGRID/HPRD) [PMID 11907025, 20545769, 35271311]; HUWE1 (BioGRID) [PMID 25147182]; IL13RA2 (IntAct/BioGRID) [PMID 28514442]; ITGB1 (IntAct/BioGRID) [PMID 30021884]; JUN (IntAct) [PMID 25609649]; KDM4A (IntAct) [PMID 23871696]; KIF14 (BioGRID) [PMID 31586073]; KIF23 (BioGRID) [PMID 31586073]; KRT34 (IntAct/BioGRID) [PMID 32296183]; L1TD1 (IntAct) [PMID 25702638]; LIN28A (IntAct) [PMID 34816099]; LMO3 (IntAct/BioGRID) [PMID 32296183]; LRIF1 (BioGRID/HPRD) [PMID 16169070]; MAFB (BioGRID) [PMID 31822558]; MCM9 (BioGRID) [PMID 26300262, 26870752]; MDC1 (BioGRID) [PMID 22990118]; MEAF6 (IntAct) [PMID 32296183].
RFC5 interacts with MED31 (IntAct/BioGRID/HPRD) [PMID 16169070]; MEN1 (BioGRID) [PMID 35850772]; MEPCE (BioGRID) [PMID 17643375]; MKS1 (IntAct/BioGRID) [PMID 26638075]; MMS19 (BioGRID) [PMID 22678362]; MTMR2 (BioGRID) [PMID 22939629]; MYC (IntAct/BioGRID) [PMID 17314511, 29467282]; MYSM1 (BioGRID) [PMID 32466590]; N4BP3 (IntAct/BioGRID) [PMID 32296183]; NAB2 (IntAct/BioGRID) [PMID 25416956, 29892012, 31515488, 32296183]; NBEAL2 (IntAct) [PMID 29187380]; NFATC1 (BioGRID) [PMID 27637333]; NFATC2 (BioGRID) [PMID 27637333]; NIN (BioGRID) [PMID 28718761]; NKX2-1 (BioGRID) [PMID 28192407]; NMD3 (BioGRID) [PMID 26344197]; NMRAL1 (BioGRID) [PMID 31796584]; NOP56 (IntAct/BioGRID) [PMID 26496610]; NPM1 (BioGRID) [PMID 35271311]; NR2C2 (BioGRID) [PMID 30463901]; NR5A1 (IntAct/BioGRID) [PMID 32296183]; NTRK1 (BioGRID) [PMID 25921289]; NUCKS1 (BioGRID) [PMID 35271311]; NUMA1 (BioGRID) [PMID 35271311]; NUPR1 (BioGRID) [PMID 32780723].
RFC5 interacts with OBSL1 (BioGRID) [PMID 31343991]; OFD1 (IntAct/BioGRID) [PMID 26638075]; PARP1 (BioGRID) [PMID 34079125, 35271311]; PCBP1 (BioGRID) [PMID 27684187]; PCNA (BIND/BioGRID/HPRD) [PMID 8999859, 9228079, 12171929, 24958773, 35831314]; PHB1 (BioGRID) [PMID 27025967]; PIDD1 (BioGRID) [PMID 21415862]; PIK3R6 (IntAct/BioGRID) [PMID 30021884]; PLEKHA4 (BioGRID) [PMID 31091453]; POLA1 (BioGRID) [PMID 35831314]; POLA2 (BioGRID) [PMID 35831314]; POLR1G (BioGRID) [PMID 34079125]; PPP1R16B (IntAct/BioGRID) [PMID 32296183]; PRC1 (BioGRID) [PMID 31586073]; PRKN (BioGRID) [PMID 35256949, 35509820]; PSMC4 (BioGRID) [PMID 26344197]; PTEN (BioGRID) [PMID 31685992]; RACK1 (BioGRID) [PMID 35271311]; RAD1 (BioGRID/HPRD) [PMID 11907025, 20545769]; RAD17 (IntAct/DIP/BioGRID/HPRD) [PMID 11907025, 14605214, 14624239, 28514442, 33961781, 35271311]; RAD9A (BioGRID/HPRD) [PMID 11907025, 20545769, 35271311]; RARA (BioGRID) [PMID 35271311]; RB1 (IntAct/BioGRID) [PMID 28514442, 33961781]; RBM48 (IntAct/BioGRID/HPRD) [PMID 16169070]; RC3H1 (BioGRID) [PMID 30209976].
RFC5 interacts with RC3H2 (BioGRID) [PMID 30209976]; RECQL4 (BioGRID) [PMID 29229926]; RFC1 (IntAct/BioGRID/HPRD) [PMID 9488738, 12192049, 18245774, 22939629, 26344197, 28514442 and 1 more]; RFC2 (IntAct/DIP/BioGRID/HPRD) [PMID 9228079, 9488738, 9751713, 11907025, 12192049, 12930902 and 6 more]; RFC3 (IntAct/DIP/BioGRID/HPRD) [PMID 9228079, 9488738, 11907025, 12192049, 12930902, 14624239 and 5 more]; RFC4 (IntAct/DIP/BioGRID/HPRD) [PMID 9092549, 9228079, 9488738, 9751713, 11907025, 12192049 and 15 more]; RIF1 (IntAct) [PMID 16169070]; RIPK4 (IntAct/BioGRID) [PMID 26972000]; RNF8 (BioGRID) [PMID 35831895]; RPA1 (IntAct/BioGRID) [PMID 24332808, 24981860, 26474068]; RPA2 (BioGRID) [PMID 24332808, 24981860]; RPA3 (IntAct/BioGRID) [PMID 24332808, 24981860]; RPAP3 (BioGRID) [PMID 17643375]; RPL10 (IntAct/BioGRID) [PMID 26496610]; RRP1B (IntAct) [PMID 20926688]; RUVBL2 (BioGRID) [PMID 17643375]; SCARB2 (IntAct/BioGRID) [PMID 30833792]; SLC16A11 (IntAct) [PMID 28666119]; SMARCAD1 (BioGRID) [PMID 21549307]; SNRNP70 (BioGRID) [PMID 29802200]; SNW1 (IntAct/BioGRID) [PMID 20467437]; SOX2 (BioGRID) [PMID 34732716]; SPICE1 (IntAct/BioGRID) [PMID 26638075]; SPRTN (BioGRID) [PMID 33567341]; SRP68 (BioGRID) [PMID 35271311].
RFC5 interacts with SSRP1 (BioGRID) [PMID 35271311]; SUMO2 (BioGRID) [PMID 32786267]; TASOR2 (IntAct/BioGRID) [PMID 32296183]; TIPARP (BioGRID) [PMID 35439318]; TLK2 (IntAct) [PMID 33323470]; TOP1 (BioGRID) [PMID 35271311]; TRAIP (BioGRID) [PMID 27462463]; TRIM28 (BioGRID) [PMID 29955894]; TRIM29 (BioGRID) [PMID 26095369]; TRIM38 (IntAct/BioGRID) [PMID 25416956, 29892012, 31515488, 32296183]; TRIM67 (BioGRID) [PMID 36215168]; TSC22D1 (IntAct) [PMID 17353931]; TSNAX (IntAct/BioGRID) [PMID 32296183]; UBC (BioGRID) [PMID 16196087]; UBXN6 (BioGRID) [PMID 33961781]; UFL1 (BioGRID) [PMID 32807901]; UNC119 (IntAct/BioGRID/HPRD) [PMID 16169070]; VCP (BioGRID) [PMID 23383273]; VDAC2 (BioGRID) [PMID 31536960]; WWP2 (BioGRID) [PMID 31048545]; XAF1 (IntAct/BioGRID) [PMID 32296183]; XIAP (IntAct/BioGRID) [PMID 25416956, 29892012, 31515488, 32296183]; YPEL3 (BioGRID) [PMID 32296183]; ZBTB38 (BioGRID) [PMID 29490077]; ZMAT1 (BioGRID) [PMID 32296183].
RFC5 interacts with ZNF19 (IntAct/BioGRID) [PMID 32296183]; ZNF330 (BioGRID) [PMID 34079125]; ZNF426 (IntAct/BioGRID) [PMID 32296183]; ZNF746 (BioGRID) [PMID 25315684]; ZRANB1 (BioGRID) [PMID 33853758, 35944360].
RFC5 is in a complex with BRD4 (CORUM) [PMID 12192049]; CCNA2 (CORUM) [PMID 12006500]; CDK2 (CORUM) [PMID 12006500]; CHTF18 (CORUM) [PMID 12171929, 12930902, 17545166]; CHTF8 (CORUM) [PMID 12930902, 17545166]; DSCC1 (CORUM) [PMID 12930902, 17545166]; HUS1 (CORUM) [PMID 11572977, 12578958]; PCNA (CORUM) [PMID 12171929]; POLA1 (CORUM) [PMID 12006500]; POLA2 (CORUM) [PMID 12006500]; POLH (CORUM) [PMID 17545166]; RAD1 (CORUM) [PMID 11572977, 12578958]; RAD17 (IntAct/CORUM) [PMID 11572977, 11907025, 12578958, 14624239, 14681455, 15952889 and 1 more]; RAD9A (CORUM) [PMID 11572977, 12578958]; RFC1 (IntAct/CORUM) [PMID 1670772, 8692848, 9488738, 12006500, 12192049, 14681455 and 1 more]; RFC2 (IntAct/CORUM) [PMID 1670772, 8692848, 9488738, 11572977, 11907025, 12006500 and 9 more]; RFC3 (IntAct/CORUM) [PMID 1670772, 8692848, 9488738, 11572977, 11907025, 12006500 and 9 more]; RFC4 (IntAct/CORUM) [PMID 1670772, 8692848, 9488738, 11572977, 11907025, 12006500 and 9 more].